# increased cell population growth

Organism: Schizosaccharomyces pombe
Source: PomBase single-locus phenotype annotations
Further genes annotated only to more specific terms: 2191

A cell population phenotype in which cell population growth is increased relative to normal. Increased growth may reflect an increased growth rate (i.e. faster growth), growth that occurs to a greater extent than normal, or both. Cell population growth refers to an increase in the number of cells in the population as individual cells grow and divide.

Genes whose perturbation gives this phenotype (1):
- hrp1 (CENP-A chaperone, CHD family Hrp1): hrp1delta (deletion, cell growth assay) PMID:15908586

Identifier: FYPO:0003937
Parent terms: is a abnormal cell population growth; is a viable cell population
Child terms with annotated genes: increased cell population growth rate (266); increased cell population growth during glucose starvation (555); increased vegetative cell population growth (2008)
